GO term: pyridoxal oxidase activity
Species: Bos taurus
Database: Gene Ontology annotations
Description: Catalysis of the reaction:  pyridoxal + H2O + O2 = 4-pyridoxate + H+ + H2O2.
Identifier: GO:0004732
Parent terms: is a aldehyde oxidase activity
Aspect: molecular function
Evidence codes: IEA electronic annotation

Genes annotated directly (1):
- AOX1 (aldehyde oxidase 1): enables, IEA
